GO term: phospholipase C-activating tachykinin receptor signaling pathway
Species: Mus musculus
Database: Gene Ontology annotations
Description: A phospholipase C-activating receptor G protein-coupled receptor signaling pathway initiated by tachykinin binding to its receptor on the surface of a target cell, and ending with the regulation of a downstream cellular process, e.g. transcription.
Identifier: GO:0007209
Parent terms: is a phospholipase C-activating G protein-coupled receptor signaling pathway; is a tachykinin receptor signaling pathway
Aspect: biological process
Evidence codes: IEA electronic annotation; ISO sequence orthology; ISS sequence or structural similarity

Genes annotated directly (6):
- Gnaq (guanine nucleotide binding protein, alpha q polypeptide): involved in, ISO
- Tac1 (tachykinin 1): involved in, ISO
- Tac2 (tachykinin 2): involved in, ISO; IEA
- Tacr1 (tachykinin receptor 1): involved in, ISS; ISO; IEA
- Tacr2 (tachykinin receptor 2): involved in, ISS; ISO; IEA
- Tacr3 (tachykinin receptor 3): involved in, ISS; ISO; IEA
